# SOX2-19829295-ESCS-HUMAN

Organism: Homo sapiens
Source: Harmonizome dataset ChEA Transcription Factor Targets 2022
Set type: transcription factor
Association: target gene-transcription factor associations from low-throughput or high-throughput transcription factor functional studies
Measurement: association by data aggregation

Genes (1582):
SEC31A, EDA, USP36, GABRQ, SAAL1, SLC26A9, GAN, SNF8, CDKN2A, TMEM184B, PLEKHH1, MRPL1, NAB1, RHAG, KLK6, GOLGA6C, SCNN1B, CACNA1D, FBXL5, TESC, MBD3L3, USP21, RBM8A, NOB1, NHLRC1,
FMN2, CEP170, CRISP2, SPATA19, NEIL1, IFT57, CRYBA1, USH2A, LEKR1, RNF133, MGST3, GPD2, OR1J4, ZBTB25, TPD52L1, PPP1R3G, SLU7, KRTAP4-7, GOSR1, DTNA, SLC17A8, PKHD1, ST8SIA6, FKBP10, IQCF6,
GAS2L1, SIRPG, ALS2, CCR2, GPR83, FBXW7, CHADL, FSCN1, PPM1J, CDKL4, KLHL8, PRC1, F2RL1, ASAP1, INHBA, CHRM4, CCKBR, MBD6, CLEC10A, DCAF7, CAPN12, ST3GAL6, CSHL1, CUZD1, CAPN2,
KLHL34, DDHD2, SLC9A6, BCL2L15, HINT3, NUDT6, CLEC3B, MUL1, VDAC2, OR4L1, SFXN1, TRIM37, NKAIN3, CRIPTO, LIX1, P2RY6, SEMA5B, ATP8B2, FA2H, ALG8, TAL1, WLS, TAF7L, SLC29A3, RB1,
SMPD1, MAN1A1, PREB, RSPO3, HEY2, ROBO4, FBXO11, PLBD2, ZNF470, CSN1S1, OR4M1, ANO2, SNW1, STK24, CNOT2, SLC12A6, TRIM9, GREB1L, POU4F3, ZMAT4, DNAH14, ACSM1, UTP14C, SETD4, DYRK4,
FAM81A, IL23R, KRTAP20-3, SERPINB7, HDAC5, PLD2, CHRNA1, SH3BP5, KCNK3, SLC22A10, TAAR2, RFXAP, OPCML, INSL5, CT45A5, FES, OAS3, NKX2-2, UAP1, ALG10B, PTDSS2, NDUFC2, OR5B3, ZSCAN22, SSBP4,
HTR2B, NKD1, IVNS1ABP, GPATCH1, NPL, BAG2, RHBG, CBLL1, BUD13, CD44, WEE1, PDLIM1, ANK2, NRSN1, GAGE1, IKZF5, LANCL3, SGCB, ZSWIM2, NEU2, OR2W1, DHX32, AMOT, DSG3, AURKA,
CPPED1, LRTM1, COL25A1, MPND, RNF144B, PERP, EIF2S3, PODNL1, PHLDA1, MAT2B, LYPLA2, CCNG1, SRRM4, CASQ2, FPR3, ZNF264, SYNRG, ACER2, MGMT, KLHL32, SDR42E1, LSM8, BMPR1B, HCN4, POPDC1,
HIVEP1, PSIP1, STARD6, DSC2, MYBL1, N4BP3, PTPN1, ZNF551, KCNS2, PYHIN1, PGM1, ARHGEF38, FNTB, SMC1A, RTEL1, OR12D2, FLI1, UBE2E2, DCTN6, BTRC, LRCH2, MAB21L2, EFNA4, MAPKAP1, RNF113B,
MRPL14, SLC44A3, GPATCH2, TRIM13, MRPS22, CNTN4, ARGLU1, HLA-A, ABCC2, GUCA1A, SHROOM4, BGN, CACNG1, CELF2, IVD, KRTAP19-1, FGF5, LMX1A, PHF6, RCCD1, NKTR, GRP, ASAH2B, PLK4, ATP13A2,
BFSP1, VAV3, BMI1, MATN3, SCOC, COX10, POLR2B, CLEC9A, HDGFL1, MAGEA3, BEND2, CDK15, VAPA, TAF1A, MT1G, BATF2, MUC7, PCDH17, CHGB, DPYSL2, NUF2, PARP16, SDC3, PPWD1, SULT1C4,
PREP, SNAPC1, ARL17B, IFITM3, FRMD4B, ADCY8, ACAP2, TRH, C1RL, CEP57, APOBEC3F, ATP1A4, ITM2C, CCDC80, BEX1, ZNF608, TBC1D22A, BTN2A2, FGF1, KIF14, NKX6-1, LGMN, ST6GALNAC2, IL26, CCDC68,
ZNF516, CLEC4E, FKBP4, ID4, KDM1A, CACNB2, GLB1, SERPING1, DNAJC18, MTF2, ZNF71, HS2ST1, POGK, UBTFL1, PSEN2, TMEM64, CSMD2, VCAM1, HHIPL2, CYP19A1, PGGT1B, ARSK, ZNF644, CDX2, FST,
UBXN7, MSI1, LRRTM1, HDLBP, PARL, NUMA1, DCST2, TMEM158, SOCS7, ELOVL7, KAT2B, ALK, PYDC2, PKHD1L1, STK39, ARHGAP9, B3GALT2, SLC5A12, VPS4B, TIMM10, PLAGL1, RARB, ZYG11B, LRRK2, SCN1A,
OSBPL9, TLR9, AKAP11, PTMA, VIT, RGS2, SNRPB2, PYGO1, CYP3A5, CASP12, KLHDC8A, AKR1D1, NUDCD1, MTMR12, OPRM1, KCNK16, FYN, HMGB2, WDR89, AADACL2, BOLL, HHLA1, OR2H1, FIGN, BTN3A3,
CALN1, CRB1, OXTR, NFATC2, TNNI1, YAP1, DST, TP53INP2, MLLT10, DNAH7, MED14, MTIF2, EDIL3, OR2AE1, HS3ST3B1, RAB42, TM2D1, PEX1, SPOPL, IGSF10, DSCAM, SLC27A2, ZNF792, FASTKD1, KRT74,
SDC2, DEGS1, IMMP2L, ARL6IP5, JPH1, NAV2, NPFFR1, KHSRP, PPIP5K2, SLC30A9, ARPP19, COL4A6, HIPK2, TNFRSF1B, COQ6, FAM9C, PLXNC1, HTR1A, GGA3, TRIM59, BPHL, CACNG4, DPP4, CAB39, ARHGAP6,
NRG4, CELF6, CDK18, FEZ2, ZMAT3, KLHL24, GINS4, WNT7A, FBXL4, SLC37A1, XYLT2, RNF175, CNR1, PRKD2, PREPL, CD2, HUNK, TCP11, GTF2E2, VEZF1, ADORA2B, POLR2I, PM20D2, FOXN1, C1GALT1,
SLC1A4, TSPAN18, PARD6A, ELF4, SCAMP1, AKR7L, BNIP2, ACSF2, LRPPRC, IFIT5, ALDH1L1, MYOZ3, INTS5, TXN2, PTH, COX7A2L, SIAH3, AGFG1, ZNF18, IGSF21, POMGNT1, TMEM141, NLGN3, PTGIR, NT5C2,
FRMPD1, SPZ1, TRIO, ADH7, SAMD8, RCC1, ZIC3, SDK2, AK5, KRTAP7-1, SCUBE1, TMEM14B, SHB, NPNT, SNTB1, FCHSD1, PSG3, ADAM11, PATL1, CRTC1, STMN3, MAP3K13, ACAD8, LRRC69, NDST3,
TCF15, CLCF1, DOK4, BLM, ZNF480, CMPK1, MAP1A, GABBR1, MYOZ1, TAS2R16, PTGR1, LCOR, FHDC1, XPNPEP1, LRRC36, APOBEC3D, FBXO47, TMEM177, ATP10B, PCSK7, ING2, SULF2, F5, CCL7, CNDP2,
PLXNA2, DGKI, MAP1LC3A, EZR, KRT73, BMS1, AGTPBP1, SLC37A4, SLC24A2, FMO1, FAM186B, PRUNE2, TRIM56, ADAM2, SLC35C1, MANEA, SLAMF6, PTK2, LRP6, ARHGEF35, CCL18, PAX4, ARHGAP28, GLIPR1, SNX20,
INHA, ERC2, GLS, TMEM126A, NPFFR2, PNRC1, PTER, WARS2, SIRPA, MYO1H, OR6C6, OR10A3, CPA3, SLC67A2, ADD3, CDC50A, DES, KLHL7, AGFG2, NRGN, SLC12A5, PROCR, SELL, ACAD9, MYL12A,
OR51F2, NDUFAF4, SOS2, ZNF483, RARRES1, KIRREL3, GPNMB, LHX5, PSPN, KIF12, NFE2L1, LARP7, ARHGAP31, C6, C2CD3, IFNA1, TBX15, DNAH10, CHCHD3, PHOX2A, GXYLT2, HSD17B6, TCEA3, ARHGEF1, LY86,
CYP1B1, GPR139, PTPN2, DEFB127, HEATR4, PTPRO, HSD17B13, GPR156, ITGA10, AP4E1, DNAJA4, NUP43, SMC1B, GRB14, IFI44, TRAF3IP2, SH2D6, ANK1, GORASP2, TCF7L2, NDN, FERD3L, AHR, ELL2, TRIB3,
KIAA1671, EHBP1, VWC2L, OBSCN, ANGPT2, FAM13A, ZNF646, CHCHD5, HOXD3, DYNLRB2, LMOD2, TSPAN8, RRAGC, TRIM47, NCOA7, GPBAR1, ZNF789, L3MBTL3, SCNN1G, SFN, INTS4, PIP4K2A, OSCAR, BTBD8, VAPB,
TBX20, OR1E1, TEDDM1, SMAD4, PLA2G4E, DOCK7, DLGAP3, NEDD4, PCBD1, SLC17A6, DLX2, CELA2B, PRPF40B, ZNF429, ILF3, MRAP2, MPPED1, KRTAP4-3, C5, TGOLN2, PASD1, MPHOSPH10, CAST, MSH2, SPRY1,
ALDH9A1, TNPO3, RPL24, UGT2B4, ATP13A5, GRB10, CDKN2AIP, TNFAIP8, ATG5, OLFM4, KCMF1, RAB4A, TBPL1, PIP4K2C, PRDM1, TRAPPC8, KIAA0586, CUL2, NFIB, DCHS2, RPS4Y1, IFITM5, SEC24C, KCNK10, MMP3,
SASH1, FBXW11, EPAS1, ZNF283, AGK, CLUL1, RHBDL2, HDAC6, LAMC1, EDN2, TBX21, OXSR1, PANK4, EPB41L4A, BTG1, RAPGEFL1, RNF7, PNPT1, ANKLE1, NT5C1A, HIPK1, MKRN1, YPEL2, DDX20, GAS1,
ZBTB26, PRB4, DCDC2B, OR9Q2, ATXN3L, TCEAL8, SSBP2, C2CD4B, AP2A1, ESR2, GOLGA7, LRRC14B, CDK6, SESTD1, B3GALT1, ZNF19, EML5, ANO5, PRSS16, IL17RD, PAQR3, APBB2, FRZB, SND1, CUL4A,
MCCC1, SLC17A1, FAM20C, MASP1, CCL3, ZNF592, MAG, CAB39L, UCP1, AADACL4, SMO, DDR2, HELLS, GRK7, UBXN4, SMC2, CSRNP2, TBXAS1, OXGR1, GSTA1, SMARCA2, DYNC1LI1, TMEM220, ITIH5, EI24,
ELAVL2, STX11, CTAGE4, ADCY5, TRIM66, SLC25A19, ZBTB39, MYF6, BBS1, USO1, NHSL2, KRT25, F2RL2, CD40, KCTD19, SHISA7, MYO7A, IQSEC1, B3GNT2, DHX58, FABP9, TRIM71, PCTP, TLL1, CCT5,
CSPG5, PLOD2, RSU1, RAPGEF6, FAS, PSMA6, SEPHS1, ANKRD33B, SERPINI2, FDXACB1, RPL6, RGS10, HDAC9, APCDD1, NDUFB4, SLCO6A1, HABP2, ACSL4, EIF2B3, DHRS12, CSNK1A1, RASGRF1, TOE1, SEMA3A, MECOM,
GCK, PTPRD, PNMA2, TGFB2, PPIL3, ZFP42, CCDC3, ANGPT1, SMAD3, TWIST1, PCDHB3, SIL1, SLC45A1, ST8SIA2, PANX3, PPP1CC, EPS8L3, PGPEP1L, GALNT11, UNC5B, HHEX, CAMP, NFRKB, KIFAP3, MREG,
CPAMD8, APOBEC2, STX18, WDR47, NPEPL1, ACOX2, HIVEP2, VGLL1, CNOT4, CERK, GOLGA8A, IRF2BP1, DNTTIP2, NEUROD6, SOX3, TRAPPC2, NDRG4, PIK3C3, MAN1A2, ECHDC1, AOAH, CP, ABCD2, ISOC2, F11,
MARVELD3, SDHD, ULBP2, HSDL1, ANKFY1, RC3H2, LBR, USP22, LRIG2, FCGR2B, P2RY2, WDR5, MAP7, OR2A2, LRRC52, LPP, SP7, POFUT1, SLC16A9, PMFBP1, SLC5A8, CUEDC1, SYN2, DPP8, BTLA,
ZDHHC14, AMACR, PNPLA5, PGS1, CAV2, ZDHHC17, PAG1, SPATA9, SAMD12, RXFP4, OR1L6, KCNK12, RPTN, RPS10, KHDRBS3, CHD6, RPP14, DNAJC10, SAMD14, NKX1-2, LDLRAD2, IFNGR1, BEND4, RIN1, APOBEC3H,
NMRAL1, BCL7A, NHSL1, BMPR1A, PPM1A, SEBOX, RXFP3, YBX1, DYRK1A, FEZF1, PDLIM3, ADAMTS14, WBP4, LDHAL6B, NDFIP2, TNS3, CCNYL1, RPP30, ZIC4, FLT4, GNAL, SLC67A1, COL19A1, CR2, UBB,
GRPEL1, TBL2, SMARCA1, MAGI1, DCN, TFEC, EIF1B, LIFR, DMAP1, SYNJ1, WNT5B, BTN1A1, CPOX, STT3A, KLF10, CTCF, ACVR1C, ARF6, FOXC2, COX4I1, BCAS1, GPR87, PIM2, HEXB, AJAP1,
HOXA10, QTMAN, FAIM, NEB, GZMK, EFNA5, PLS3, RBM34, CDK19, TTC23, GMDS, TACC2, SYNPR, CEP70, SLITRK3, LRCH1, ANP32E, POLI, ATF6, KDM4D, KIF23, ADA, PIK3C2B, CCDC85A, PIAS1,
ZNF143, MAPK7, KCTD6, EBPL, ADAMTS16, DACH2, LMAN1, LUM, SIRT5, HLA-F, HIP1, KPNA3, CLEC2L, CLEC4C, ITPRIP, CHST8, VPS13B, GLDC, S100Z, FRAT2, DRD3, MTHFD2L, DUSP5, DBX1, NGF,
GNPTAB, TBC1D5, ATXN3, GPX7, PTTG2, ACSS2, PCDH20, SKIL, MYO3A, CD38, PEPD, PDRG1, HLA-C, SLA2, ZBBX, FLNB, SPINK14, PCNP, AP2A2, CPB2, PIK3CG, NR4A1, MFN2, TMPRSS7, LYZL2,
OTUD7A, WDR91, OR5AU1, LMNB1, RABL3, TMEM171, PRSS35, SPINK1, PDE1A, PCDH8, MORN2, APLP2, HERC6, CACNA2D1, TRPV5, MPHOSPH6, RASAL1, GSC, PODXL, PRR20A, DDI1, SMARCC2, ADM, POLE3, F2,
MRPS16, COPB1, MAFB, PCDHA10, HEMK2, COPS4, CETN3, TOR1AIP2, PTPRC, ARG2, STIM2, ORM2, RAB33A, FOXP2, SLC36A2, MRPL23, IRF2BP2, SLC25A32, HTR3A, TTC27, RHOT1, TOB1, CREG1, ZC3H7B, RNF112,
BFSP2, BMP2, TRDN, ERI1, FAM199X, PRDM12, PHACTR1, KRAS, NSMCE4A, PDE6C, PDIA5, AVEN, GRIA1, ABLIM1, LRTM2, POTEH, PFKP, ECT2, DNTT, UNC13C, SSB, RIOK2, AHCYL1, CLIC5, CYP4V2,
GPR183, TSPAN13, CDK13, PLIN2, FRS2, ASZ1, PADI4, ZRANB1, ZNF689, ENC1, SPG21, ANKRD1, AQP2, OR10S1, KCTD1, FGFR3, CSRNP3, AGAP3, GRPR, MAGED1, MBD5, CRTAP, PRRG1, SCN2A, TNFRSF11A,
SF3A3, PCDHB6, MMACHC, CCDC70, PI4K2A, YPEL5, DLX1, LYPLA1, KIFC3, GPC6, YRDC, LRRC18, CFHR5, ASAH2, NR4A2, MAGEA9, CPT2, CSPP1, CARHSP1, KCNH4, ITPR1, OAT, HDDC3, LPIN1, SHQ1,
SPAG6, DISP1, EMCN, SLC34A1, CATSPERG, SIAE, DRG1, CSF3R, GLCE, TCHP, NDUFB1, PTPRF, CLDN22, DHRS3, PPP2R3C, LRRC7, FXR2, ACTL7B, CXCR1, RFC3, CD9, PTPRZ1, TAAR6, REPIN1, RALBP1,
SRGAP3, CDADC1, KCNJ5, SRPK2, GCNT1, CCDC122, MCF2L2, UGT1A10, ANKRD46, ABCG2, SLC19A2, RAB33B, ATP8B4, BMP8A, ADCK1, GTF3A, TRAM1, SPIC, EXOG, FGFBP3, ARTN, PLIN1, NDUFA11, ZNF324, NLGN4Y,
PCDHGB4, COXFA4L2, TMED5, MS4A4A, RND2, RBMS3, OR5B17, MAPK4, EIF3H, VNN1, GTPBP2, TRPC1, GPR149, ROPN1, SF3B5, PIP, TSFM, SLC35H1, EPYC, TP63, SPTLC3, FGFR2, SLC41A2, HDGF, SVEP1,
KCNJ15, RECK, CDK2AP2, TFAP2B, PPP1R3A, CTHRC1, PEX5L, PCSK5, ZNF607, DUSP16, LOX, PCDHAC2, MYCBP2, GYG1, SOCS6, TMEM161B, KLRC1, MN1, STOML2, NEBL, ERP44, TNIK, EVI5, FRMD1, RFC1,
ARL4A, PRPH, DNAJC24, ZFP36L2, DNAJB4, CTNNA3, MAPK14, DAGLB, WSCD1, POU3F1, CLEC2D, TEAD4, PSMB4, SLC13A4, LOXHD1, FSTL4, IL17A, PINX1, FUCA1, LHX4, SH3RF2, MOG, PSMA4, TMIE, ZNF324B,
ZNF703, SLC30A4, TBCB, PILRA, HSD17B7, OR1L1, MTHFS, AGXT2, PIGK, DGKH, DLL4, GATA4, TUBAL3, OR2B6, IK, REST, TMBIM4, SNX6, SARS2, GOLIM4, DYTN, LIPC, CAPZA1, SMAD7, GSTA5,
POFUT3, TMTC4, CA11, CSF1R, MBNL1, ADAM28, ZNF79, SVOPL, DMXL2, UBL3, RELL1, FHAD1, PAPSS1, SPTB, KLHDC7A, SLC10A3, ADCY9, SVIL, CYB5R1, IPO8, RNF126, UGGT2, CCDC141, ANKRD54, CACNG3,
PBX1, PLA2G5, SERBP1, DIRAS3, ATP8A2, HPS1, FCER1A, CSTF3, RNF138, IFI6, FOXK1, CD160, TTPAL, PSD3, OR1E2, TMC3, ELF1, MEGF10, CTSF, TECTB, HOXC5, KIF19, PRTN3, RP1, ARHGAP39,
WNT5A, AKTIP, GNPDA2, CFAP263, CAPZA3, NFIA, KCND2, PCDHGA3, IGDCC4, WIPF1, UPRT, PLEKHM2, ELMO2, CLIP3, NDUFV2, UBE2T, RET, NR0B1, FOXN2, PCF11, CD83, GRAMD1C, TOMM20L, SPAM1, ADAM9,
BCAT1, SLC5A7, UBXN11, DACH1, SLC38A11, C8B, COMMD8, TOR1B, ST6GALNAC3, TMEM125, FGF4, DNAJC1, RAB1A, DNAJB2, COL9A1, KRT78, CREB1, CACNA1C, CXCL14, DCLK3, KDM4C, ZNF785, CD300E, TFG, NEK3,
CFHR2, EDEM1, DLG1, SERINC1, SOX1, CSH1, SLC3A1, PAX9, NOVA2, HLA-DPA1, IL10, ZFPL1, MMGT1, LENG8, ZFP36, COMMD2, RIMKLA, TLR4, RREB1, PTPN22, SHF, CR1, BIRC6, SNX24, KRI1,
SMCP, TECRL, TIAM1, FBXO38, AGL, CD55, PPEF1, FBXL3, NUAK1, MUC4, KCNV1, DEFB129, GIPC2, AP3M2, BDNF, EPB41L5, CYP2J2, FBXO33, NANOG, AUTS2, YAF2, FRG2, JARID2, GRAMD4, AKIRIN2,
SH3BGRL3, CDCA7, SLAMF7, FAM167A, ITGB2, KIF16B, SLC25A12, NUP35, TMEM14C, NXF2, SEMG1, KRT28, TMED3, GRTP1, SH3GLB1, DPYSL3, GGCT, NRG3, SEMA3D, ZNF135, CCDC149, KCTD21, AKAP6, ACADSB, FARSB,
GAD2, CBX6, NRIP3, RCBTB2, RALA, SEC11C, MOV10, GPR31, CGRRF1, MFAP3L, RIMBP3B, PENK, MFSD6, TMEM212, FNDC1, ZNF302, PDHA2, ATR, C1QC, GPRC5A, SLC25A31, VPS54, TBC1D25, FJX1, HDAC2,
FOXA1, C1QTNF2, HOXB13, DDX54, EGLN1, IGFBP1, HMGB3, UBR1, FGF19, GUCA1C, PAX6, HAL, BCL10, KATNB1, KLHL1, CRISPLD2, IL10RB, KRT85, FOLR2, FOXP1, METTL4, BEND6, HS3ST1, PDZD2, ZBED5,
LHFPL1, TAF4B, DPP10, SLC30A1, ESYT2, AASS, MICB, ADIPOQ, ICA1, GPR155, AMDHD1, CHRNA10, SCN7A, NMS, DEFB110, ABL2, CLINT1, RNF43, MBL2, OS9, ACTR3B, PIGB, CHST13, TCEAL4, SHISA3,
CAPZA2, NPR3, MTRF1L, TMEM217, SLC25A17, FREM3, SENP5

Study: PMID:19829295
